Organism: Homo sapiens
Source: Harmonizome dataset GeneRIF Biological Term Annotations
Set type: biological term
Association: gene-biological term associations from literature-supported statements describing functions of genes
Measurement: association by literature curation

Genes (274):
ABCG8, ACE, ADD1, ADH1C, ADIPOQ, ADM, AGER, AGT, AGTR1, AHSG, AKR1B1, ALB, ALOX15B, ALOX5, AMPD1, APOA1, APOA4, APOA5, APOB, APOE, ARG1, AVP, AXL, B2M, BCAR1,
BCL2L1, BGLAP, BMP4, BMP7, BRAP, C3, C5, CALCA, CAPG, CAV1, CCL2, CCR2, CD14, CD34, CD36, CD40, CD40LG, CD74, CDH13, CDKN2A, CEACAM5, CETP, CFDP1, CFH, CHI3L1,
CLU, CREG1, CRP, CST3, CUL5, CX3CL1, CX3CR1, CXCL10, CXCL13, CXCL16, CXCL8, CXCR3, CXCR5, CXCR6, CYBA, CYBB, CYGB, CYP11B2, CYP7A1, DDAH1, DKK1, DPP4, DPP8, DPP9, ECE1,
EDN1, ELN, ENG, ENO2, EPO, ESR1, ESR2, F10, F11R, F2, F3, F7, FABP3, FABP4, FAS, FASLG, FGF21, FGF23, FOXP3, GAS6, GCKR, GGT1, GHRL, GJA4, GNB3,
GPX1, GSTM1, GSTP1, GSTT1, GYPA, GZMB, HBEGF, HGF, HIF1A, HMOX1, HMOX2, HOXA1, HP, HPDL, HSPA1B, HSPB1, HSPD1, IBSP, ICAM1, ID3, IDO1, IGES, IGF1, IGFBP1, IGFBP3,
IL10, IL17A, IL18, IL1RN, IL22, IL5, IL6, INS, ITGA2, ITGAV, ITGB3, ITLN1, JUN, KDR, KISS1, KISS1R, KL, KLK1, LCAT, LCN2, LDB2, LDLR, LEP, LEPQTL1, LEPR,
LIPC, LPA, LPL, LRP6, MAOA, MBL2, MCAM, MERTK, MGP, MIR29A, MIR92A2, MMP1, MMP10, MMP14, MMP2, MMP3, MMP7, MMP8, MMP9, MPO, MT2A, MTHFR, MTTP, NAMPT, NCAM1,
NCF1, NEWENTRY, NFKB1, NGB, NOS2, NOS3, NPPB, NPPC, NPR2, NPR3, NPY2R, NQO1, OLR1, OSBPL9, PALLD, PAPPA, PCK1, PCSK6, PCSK9, PDE4D, PIM1, PLA2G7, PLAT, PLAU, PLAUR,
PLG, PLIN2, PNPLA3, PON1, PPARG, PPARGC1A, PRKCH, PRNP, PROCR, PROS1, PTEN, PTGES, PTGIS, PTGS2, PTH, PTX3, RBP4, RCBTB1, RGS2, RXRA, RYR3, S100A12, S100B, S1PR3, SAA1,
SAA2, SCARB1, SDHB, SDHC, SELE, SELP, SELPLG, SERPINA12, SERPINE1, SERPINF1, SERPING1, SIRT1, SLC39A2, SLC5A7, SOD1, SOD2, SOST, SPHK1, SPP1, SRA1, SREBF2, TFPI, TFPI2, TFRC, TGFBR2,
TH, TIMP1, TLR2, TLR4, TMEM170A, TNF, TNFRSF11A, TNFRSF11B, TNFSF11, TNFSF4, TOR2A, TP53, TRIB3, TSPO, TXN, TXNIP, TYRO3, UMOD, USF1, VCAM1, VEGFA, VKORC1, VWF, YWHAQ

Gene set: carotid
